NONHSAG029887
Homo sapiens, miEAA, NPInter precursor

microRNAs (5):
hsa-mir-148b, hsa-mir-148a, hsa-mir-6807, hsa-mir-32, hsa-mir-30c-1
